maturation of 5.8S rRNA from tricistronic rRNA transcript (SSU-rRNA, 5.8S rRNA, LSU-rRNA)
Danio rerio, Gene Ontology annotations

Any process involved in the maturation of an rRNA molecule originally produced as part of a tricistronic rRNA transcript that contained the Small SubUnit (SSU) rRNA, the 5.8S rRNA, and the Large SubUnit (LSU) rRNA, in that order, from 5' to 3' along the primary transcript.

Identifier: GO:0000466
Parent terms: is a maturation of 5.8S rRNA
Child terms with annotated genes: endonucleolytic cleavage in ITS1 to separate SSU-rRNA from 5.8S rRNA and LSU-rRNA from tricistronic rRNA transcript (SSU-rRNA, 5.8S rRNA, LSU-rRNA) (4); cleavage in ITS2 between 5.8S rRNA and LSU-rRNA of tricistronic rRNA transcript (SSU-rRNA, 5.8S rRNA, LSU-rRNA) (1); exonucleolytic trimming to generate mature 3'-end of 5.8S rRNA from tricistronic rRNA transcript (SSU-rRNA, 5.8S rRNA, LSU-rRNA) (5)
Aspect: biological process
Evidence codes: IBA biological aspect of ancestor; IEA electronic annotation; ISS sequence or structural similarity

Genes annotated directly (3):
- pes1 (pescadillo ribosomal biogenesis factor 1): involved in, ISS; IEA
- bop1 (BOP1 ribosomal biogenesis factor): involved in, IEA
- wdr12 (WD repeat domain 12): involved in, ISS; IBA; IEA

Genes annotated directly: involved in, IBA (4):
- nsa2 (NSA2 ribosome biogenesis homolog (S. cerevisiae))
- rpf1 (ribosome production factor 1 homolog)
- rrp15 (ribosomal RNA processing 15 homolog)
- urb1 (URB1 ribosome biogenesis homolog)

Further genes annotated to more specific terms (10):
- rrp9 (ribosomal RNA processing 9, U3 small nucleolar RNA binding protein)
- exosc2 (exosome component 2)
- gnl3 (G protein nucleolar 3)
- exosc9 (exosome component 9)
- nol9 (nucleolar protein 9)
- exosc1 (exosome component 1)
- kri1 (KRI1 homolog)
- exosc10 (exosome component 10)
- rps21 (ribosomal protein S21)
- fbxw11a (F-box and WD repeat domain containing 11a)
